Gene list: RPS6KB2
Species: Homo sapiens
Database: Harmonizome dataset Pathway Commons Protein-Protein Interactions
Description: ribosomal protein S6 kinase, 70kDa, polypeptide 2. This gene encodes a member of the RSK (ribosomal S6 kinase) family of serine/threonine kinases. This kinase contains a kinase catalytic domain and phosphorylates the S6 ribosomal protein and eukaryotic translation initiation factor 4B (eIF4B). Phosphorylation of S6 leads to an increase in protein synthesis and cell proliferation. [provided by RefSeq, Jan 2015] (NCBI Entrez Gene Database, 6199)
Link: http://www.ncbi.nlm.nih.gov/gene/6199
Set type: interacting protein
Association: protein-protein associations from low-throughput or high-throughput protein-protein interaction data
Measurement: association by data aggregation

Genes (736):
NAT10, SMC2, SREK1, COPB1, SUPV3L1, XRCC6, XPO6, YTHDC2, MTA3, AP1B1, NF1, CLASP1, RPS19, HNRNPAB, PRCC, NPM1, BCL7C, MBD3, KIF4A, LRRC1, CDC73, UPF2, PBRM1, PDLIM7, ERCC1,
LMO7, TUFM, ERAL1, EFTUD2, PSMC1, POLR2E, COPB2, LYN, SEC23A, MAPK8, RPS6KA4, NIPBL, POLR2A, COASY, ANAPC7, POLE, SMCHD1, YY1, AHNAK, PABPC1, SFPQ, TRIP13, NOLC1, CAND1, STAT3,
NSF, RPS18, GTPBP1, EXOC1, RACGAP1, EXOC2, RFC5, STAB1, CDK9, AURKA, NELFB, KPNA1, HDAC2, CCNB1, INTS1, ORC3, SND1, G3BP2, HNRNPA0, CDC27, EIF3E, SNUPN, CPSF7, IK, CCT4,
RPL4, UPF1, EIF4A1, VPS33B, NCAPD2, CDC16, SHROOM3, DDX19B, PRPF3, RBBP4, PSMD2, SRP72, SNRNP40, CCT2, EIF2S2, SUMO1, RPL8, TNFAIP2, LIMS1, NSUN5, NR2C2, RPL13, CHEK1, PUF60, CDKN2AIP,
SNX2, PLRG1, HSPD1, TLN1, KRT18, EXOC5, CSE1L, CPNE3, FUBP1, DYNC1H1, NUCLEOLIN, DIDO1, BRD8, MELK, TUBGCP2, NR2F6, DNAJC13, CNOT3, ANXA7, TOX4, HSPA8, MAD1L1, SRSF4, AKT1, SCYL2,
HSPA12A, KIFBP, ATR, SMARCD1, INTS3, HDLBP, FERMT1, SMARCAD1, MDN1, HNRNPA1, FASN, PURA, RPS13, SRP54, NBN, THAP1, BTAF1, HIC2, CHD8, DYNC1LI1, DNM2, CNOT10, CSNK2B, EIF5B, RBM10,
DIAPH3, TAF5L, TUBB4B, BRD4, ILF3, DHX8, RFC4, NCOR2, NCOR1, PRKDC, CDC20, DNAJA1, SNRPD1, TUBA4A, PDPK1, DIAPH1, DDX39B, ARAP1, SF3B4, AFG2B, TUBB1, PPM1D, SMARCC2, NUP37, SNX12,
TBL1XR1, TMOD3, ZC3HC1, EXOSC10, NIBAN2, PCBP2, IPO5, XRN2, TUBB3, BTK, CHD7, POGZ, RBM4, CHD3, INTS8, TAF15, AQR, ARID1A, MAP2K2, SNW1, ACTR2, AKT3, ARFGEF2, DSP, HDAC1,
EEF2K, PHGDH, MAP7, NUDC, NCAPG, LRRC40, CNOT12, EIF3L, GTF3C3, CHERP, SMARCB1, MAP2K3, NUF2, DTYMK, COPS3, TRIM28, PRKCI, MAGEE2, MYO15B, LUC7L2, KNL1, DDX39A, ANAPC2, PRKCG, NFKB2,
ROCK2, FHOD1, RING1, EDC4, SEH1L, RPL24, DHX15, PFKP, CUL1, GATAD2B, DCTN1, RNF32-DT, DYNC1LI2, MAPK7, PFKM, AKT2, SUGT1, RPL12, CCT5, RPL19, POLR1C, SRSF1, TRIM21, ETV6, NUP107,
COPG2, RCOR1, PARVA, BRIX1, MACF1, DDX21, ACTB, EIF2S3, EXOC7, NFIC, DDX41, HNRNPA2B1, CDC5L, PSMC2, SNRNP200, HLTF, KPNB1, CDC23, HTATSF1, RAVER1, PSMD11, ENAH, PKN2, EXOC4, MAPK15,
UBL4A, BCAS2, SNAPC4, SRPK1, RICTOR, APBB1IP, ARF4, PSMC6, RNF2, ANXA11, PLK1, SMARCA2, TUBGCP3, BUB1B, KAT2B, HSPB1, KPNA2, POLD1, PRKCE, PCBP1, EWSR1, GOLGB1, FYTTD1, IKBKG, MTREX,
PCNT, CCNT1, ACTR1A, CPSF1, PSMC5, STRBP, ETF1, DMAP1, PLEC, HSP90AA1, ATP5F1A, KTI12, PIK3R4, KDM1A, PDCD6IP, SYK, PARVB, AP3B1, CDK1, ARCN1, FANCD2, GTF3C5, RBM7, BUB1, SRSF5,
LMNA, ANAPC1, KIF2C, RAD21, MTOR, CNOT1, SF3B3, CCT8, OXSR1, SNRPE, EEF1A1, RAD18, DDX5, UBE2M, SF3B2, RXRB, SMN2, RPL31, HNRNPM, PRP4K, USP24, CDK12, CHD1L, PKP3, BLM,
TANC2, KIF11, ELP1, WAPL, RFC2, NUDT21, HNRNPU, SF3A2, BZW1, GTF3C1, BRD2, RIOK1, ORC2, SRSF6, CSTF3, HNRNPR, GEMIN4, SART1, GTF2I, RFX1, HSP90B1, TNPO1, U2AF1, MORF4L1, USP48,
CCT7, PWP1, KANSL1, ARF5, NACC1, PAXIP1, VRK1, U2SURP, ABCF1, PRPF19, TRRAP, SSUH2, HNRNPF, LAS1L, PUM1, SUPT16H, EPS8L2, CHD4, MTA2, NUP153, TPX2, SNRPA1, MAP2K7, PABPN1, ACIN1,
TTK, TARDBP, USP10, DDX17, HNRNPK, SMC3, EXOC3, FUS, PPP2R1B, DDB1, COPS5, FOS, DOCK2, PPFIA1, BRD7, SMARCA5, WDR5, HNRNPA3, RBM14, PRKCA, UMPS, GSPT1, MYBBP1A, NUP155, WDR18,
SRP68, RPL22, RPS14, COPG1, PRKCZ, CSK, TUBGCP4, PAK4, GNAS, PCF11, PSMD1, BRAF, IPO7, SF3A3, RBM39, ARFIP1, EIF4A3, POLR3D, VPS36, YLPM1, CAPG, PRKCB, PARP1, PARP4, DDX42,
NEDD4L, MED4, SF3A1, PUM2, XPO5, RNF17, SRP19, TLN2, INTS13, CLINT1, RALY, MSH2, NCAPH, MED16, TRUB1, RBM15, LDLRAP1, EIF3G, HIRA, SENP3, THOC1, NUP93, GNB3, WIZ, HIP1R,
SNRPD3, PPP1CA, HELLS, SEPTIN7, SYNCRIP, RUVBL2, RPLP0, TCP1, CTNND1, PSMD3, USO1, WRNIP1, EIF4G2, DDX23, DRG1, SMARCC1, ITPK1, PTBP2, HUWE1, PPP2R1A, CARD10, UBE2Q1, API5, TUBB, HSPA5,
RPL23A, HNRNPH1, TUBG1, SMC4, ELF2, HNRNPC, UBA5, TUBA1C, SPTBN1, UBE2S, SFI1, CWC15, SRC, EIF2S1, RFC3, LRRC47, MRE11, DCTN2, SMARCE1, SF3B1, SQSTM1, YEATS4, EIF3I, HNRNPD, DHX9,
PSTPIP2, INTS12, TAF12, GEMIN6, ERCC6L, EIF3B, ADNP, MARK2, MAPK3, RNF130, SRRM1, SRSF11, SPTAN1, SETX, GULP1, IQGAP1, ACTL6A, PELP1, HBS1L, SMC1A, CCT6A, NDC80, ATRX, SEC23B, RAD50,
SCRIB, RBMX, EIF2D, PTBP1, RFX5, TRAP1, DEPDC7, MED12, PELO, U2AF2, RUVBL1, STAG1, TIAL1, RIF1, SRSF2, INTS6, CKAP5, EHD4, CPSF3, CTNNA1, ECT2, SCAF8, KHDRBS1, EIF3H, STAG2,
RBBP5, FANCI, COPA, RPS3, KMT2D, TUBA3E, DNM1L, SNRPB2, MAP2K4, ARGLU1, ELAVL1, NR2F2, PTBP3, GATAD2A, MYH9, AURKB, WDR33, PSMC4, METTL13, KIF21A, DDX19A, SRSF7, DOCK5, MED12L, ZBTB7C,
NELFCD, GAPDH, SRRM2, MPP2, SNRNP70, PRKAG1, RANBP2, HSPA6, SIN3A, GNA14, ARHGEF1, EP300, SRSF3, CCT3, AFG2A, TPR, MSH6, PSMD12, PRPF6, MAPK8IP2, TRMT1L, THOC2, SEC31B, CPSF4, FAF1,
CLP1, RANGAP1, MAPK6, RPL36, MORF4L2, EBNA1BP2, DDX47, ARHGEF2, EIF2B4, ABCF3, TRIP12, BAZ1A, PRPF40A, NRG1, UNC45A, GMPS, BZW2, RPS25, GTF3C2, KIF27, PSMC3, TAOK1, ATM, DDX3X, PSMD13,
CDK3, SNRPA, USP39, FEN1, STK24, SYMPK, GSDME, THRAP3, EPPK1, COPS6, DPF2, BUB3, EHD1, MATR3, GCN1, RTCB, SEPTIN9, RBM17, HAUS7, PAK1, SPEN, UBN1, DOCK1, EHMT1, FBXO25,
MVP, VPS51, NONO, AKAP8, OLA1, ZNF638, DDX1, TAF9, CAPZA1, EEFSEC, YBX3, HSP90AB1, MAPK1, PRPF8, IPO9, LRWD1, EPB41L3, RBM45, RPS6, CTTN, RAE1, ZNF326, SHOC2, DDX46, CPSF2,
VIM, GPS2, MLH1, LENG9, SHC1, BCLAF1, RBBP7, UBE2N, DOCK8, TSG101, MAGED2, PICALM, GTPBP4, YWHAE, ILK, EIF4A2, GTF3C4, UCHL5, BID, TMPO, BABAM1, VASP, SEC24C, POLR3E, FIP1L1,
ILF2, MLKL, TWF1, PNN, ANLN, PRKCD, EXOSC6, DDX6, VPS33A, RPL7A, RPL3
